Gene list: Craniorachischisis
Species: Homo sapiens
Database: Harmonizome dataset DisGeNET Gene-Disease Associations
Description: Craniorachischisis is the most severe form of neural tube defect in which both the brain and spinal cord remain open to varying degrees. It is a very rare congenital malformation of the central nervous system. (Orphanet Rare Disease Ontology, Orphanet_63260)
Link: https://www.disgenet.org/browser/0/1/0/C0152426
Set type: disease
Association: gene-disease associations curated from genetic association studies
Measurement: genetic association by data aggregation from genome-wide association and other genetic association studies

Genes (38):
BHMT, BMP1, CCL2, CECR2, CELSR1, CSF2, CYP1A2, DACT1, DVL1, DVL2, FOLR1, FOLR2, FUZ, GHRL, GLI3, GRHL3, IFNG, INS, MTHFD1, MTHFR, NAT2, NPY1R, PAX3, PGPEP1, PRCP,
PRSS8, PTK7, PYY, RRM1, SCRIB, SEC24B, SKI, SPINT2, TBXT, VANGL1, VANGL2, ZIC2, ZIC5
